Organism: Homo sapiens
Source: Harmonizome dataset GO Biological Process Annotations 2023
Set type: biological process
Association: gene-biological process associations from curated gene annotations
Measurement: association by literature curation

Genes (9):
ARL8B, ATP13A2, CLN3, PIP4K2A, PIP4K2B, PLEKHM1, RUBCNL, TOM1, VPS39

Gene list: autophagosome-lysosome fusion
Link: http://amigo.geneontology.org/amigo/term/GO_0061909
